Organism: Drosophila melanogaster
Source: Alliance of Genome Resources disease annotations
Evidence codes: IEA electronic annotation

Associated genes (12):
- asp (abnormal spindle): implicated via orthology, IEA based on ASPM (Hsa)
- MCPH1 (Microcephalin): implicated via orthology, IEA based on MCPH1 (Hsa)
- Sas-4 (Spindle assembly abnormal 4): implicated via orthology, IEA based on CPAP (Hsa)
- Sdic1 (Sperm-specific dynein intermediate chain 1): implicated via orthology, IEA based on dync1i2a (Dre)
- Sdic2 (Sperm-specific dynein intermediate chain 2): implicated via orthology, IEA based on dync1i2a (Dre)
- Sdic3 (Sperm-specific dynein intermediate chain 3): implicated via orthology, IEA based on dync1i2a (Dre)
- Sdic4 (Sperm-specific dynein intermediate chain 4): implicated via orthology, IEA based on dync1i2a (Dre)
- SdicA (Sperm-specific dynein intermediate chain A): implicated via orthology, IEA based on dync1i2a (Dre)
- SdicB (Sperm-specific dynein intermediate chain B): implicated via orthology, IEA based on dync1i2a (Dre)
- SdicC (Sperm-specific dynein intermediate chain C): implicated via orthology, IEA based on dync1i2a (Dre)
- sw (short wing): implicated via orthology, IEA based on dync1i2a (Dre)
- Wdr62 (WD repeat domain 62): implicated via orthology, IEA based on WDR62 (Hsa)

Further genes annotated to more specific terms (25):
Cep135, ALiX, Nup37, Cdk4, CG6254, cnn, sti, CG8388, Sas-6, barr, Cap-D3, Ankle2, ph-p, beta'COP, CG10366, BubR1, Bub1, CG9107, cmet, ph-d, neb, cana, CG4707, CG4282, Cap-D2

Disease: autosomal recessive primary microcephaly
A primary microcephaly characterized by microcephaly present at birth, where the brain is small but has normal architecture, and nonprogressive mental retardation that has material basis in an autosomal recessive mutation.
Identifier: DOID:0070296
Synonyms: MCPH; microcephalia vera; microcephaly vera; primary hereditary microcephaly; true microcephaly
Parent terms: is a autosomal recessive disease; is a primary microcephaly
Child terms with annotated genes: primary autosomal recessive microcephaly 20 (1); primary autosomal recessive microcephaly 21 (1); primary autosomal recessive microcephaly 22 (1); primary autosomal recessive microcephaly 23 (1); primary autosomal recessive microcephaly 24 (1); primary autosomal recessive microcephaly 28 (1); primary autosomal recessive microcephaly 29 (1); primary autosomal recessive microcephaly 30 (2); primary autosomal recessive microcephaly 31 (1); primary autosomal recessive microcephaly 14 (1); primary autosomal recessive microcephaly 5 (1); primary autosomal recessive microcephaly 19 (1); primary autosomal recessive microcephaly 8 (1); primary autosomal recessive microcephaly 13 (2); primary autosomal recessive microcephaly 12 (1); primary autosomal recessive microcephaly 1 (1); primary autosomal recessive microcephaly 3 (1); primary autosomal recessive microcephaly 11 (2); primary autosomal recessive microcephaly 17 (1); primary autosomal recessive microcephaly 16 (1); primary autosomal recessive microcephaly 6 (1); primary autosomal recessive microcephaly 2 with or without cortical malformations (1); primary autosomal recessive microcephaly 10 (5)
